Organism: Homo sapiens
Source: ChEA3 tissue library, circulatory
Content: genes co-expressed with the factor in samples of this tissue

Co-expressed genes (300):
KRTAP20-4, OR2T34, TPRX1P1, OR51G1, KRTAP6-3, OR2T29, TRAV25, OR2T5, TRBV25OR9-2, IFNA14, CRYGB, KRTAP19-3, CYCTP, DNM1P49, HMHB1, IFNA10, KRTAP9-8, OR7D4, REG3G, RP1-281E18.1, RP11-168J5.2, RP11-408E5.4, RP11-51L5.7, RP11-805L22.1, SOCS2P1,
TRIM77BP, ZCCHC13, OR56A1, OR10G1P, RP11-1H8.6, RP11-513D4.3, KRTAP4-4, OR4A11P, OR8B8, IQCF5, OR5BS1, GLYCAM1, RP11-1166P10.8, SNX3P1Y, OR51A7, OR52E2, RP11-88L20.1, SETD6P1, OR5A1, AC011513.3, SPPL2C, OR7G3, AC007908.1, OR3A5P, RP11-3M1.3,
OR51S1, TRAV7, HNRNPMP2, TAAR5, OR13H1, DEFB118, ZNRF4, PADI6, GJB1, VN1R40P, TEKTL1, OR51A4, CXorf66, ZNF648, OR5D18, KCNK16, OR1M1, OR4K14, RP1-81D8.5, OR4S2, KIF2B, MSGN1, OR8K5, OR4X1, IGHV3OR16-15,
FAM181A, OR2T3, FEZF1, SLC6A18, MRM3P1, OR2Y1, OR4B1, KRTAP10-2, KRTAP10-8, HTR1A, KRT76, TM4SF5, RP1-200G19.1, KRT71, MRGPRG, PRM2, RP11-293B20.2, OR4D6, ISX, ACTRT2, TCP11X1, RP11-216M21.9, OR10H5, BPIFB2, KRTAP16-1,
NEUROG3, KIR2DL1, CST9, CATSPER4, AC104451.2, OR4S1, OR13A1, ATOH1, KLK12, KRT85, OR14A2, FRG2EP, KRT33A, NXF2, CLDN25, FAM236A, LMX1A, MRGPRX1, KIR2DL3, SLC6A19, IGHV1OR21-1, OR52A1, TRIM42, OLIG3, DEFB119,
CCT8L2, INS, HOXD12, RETNLB, CRYGC, S100A7P3, OR4K17, OR5J2, OR5V1, CBY2, CYP2A7P1, OR8B4, RP11-583F24.4, CDX4, OR5AU1, OR8G1, OR10D3, DEFB126, OR6V1, RP11-529P9.1, GLYATL3, AC004899.3, OR10G8, SLC22A12, EIF4E1B,
CPXCR1, OR10P1, OR2G3, LINC02572, FCN2, OR52E4, TRAV1-1, OR4D10, OR1G1, RP5-859I17.3, VN1R4, FAM47A, OR51D1, LRRC52, FGF4, OR13C2, RFX6, LGALS16, KIR3DL3, TGIF2LX, PGLYRP3, KRTAP10-4, RNF17, WFDC10A, ALOX15P2,
COL6A5, LRFN2, OR4D9, TGM6, OR4L1, MS4A18, TFAMP2, OR56A3, GRXCR1, NEUROG1, OR4M1, RP11-257I8.1, CRHR1, TMEM247, OR11G2, OR2AJ1, GARIN5B, MORC1, GPR31, TUBA3GP, NLRP4, RP11-1137G4.4, OR6B2, ADGRA1, PRAMEF12,
PCDH8, AVPR1B, LRIT1, ALPI, UMOD, OR4D5, PITPNM3, HTR3D, MAS1L, ADRA1B, MYF6, TRAV29DV5, OR3A4P, SPMIP7, ZNF971P, OR52K2, PRSS56, CLRN2, PRG3, RP11-1033H12.3, GSTA3, AC254560.1, SLC22A7, NPVF, PCDHA14,
LCN8, H4C7, OR10H4, NBPF22P, SLC22A24, BPIFA1, TBATA, OR51F2, PRR30, GPR25, OR2A14, GOT1L1, CPLX2, PCARE, OR6B1, SPATA31D1, NUP210P1, NEU2, SIGLEC29P, TMEM174, KRTAP10-7, IGLV3-9, USH1C, PSKH2, SCP2D1,
CRCT1, OR8U3, CLEC6A, RP11-351O2.2, OTOL1, AL022345.11, LCE1E, OR2L5, DRD3, CEACAM7, PDHA2, OR3A1, TGM7, SERPINA4, SPATS1, SPATA31E3P, IFNA2, OR56B3P, OR4K13, OR14K1, KRTAP4-11, NKX6-3, OR6K2, OR9I1, POU2AF2,
ABCG8, RBBP8NL, TMEM202, SPINK2, LCE4A, LCN9, AGXT2, HERC2P3, GPR149, KRTAP10-11, RTL4, OR5P3, PLSCR5, SEMG2, MAGEB4, SLC17A1, TGIF2LY, AC084121.17, ENPP7, DKK2, RTP2, LCE2D, DSCR4, RP11-735A19.2, WNT1

Transcription factor: ANHX (anomalous homeobox)
